Organism: Homo sapiens
Source: Enrichr library Elsevier Pathway Collection
Set type: genes taking part in a curated pathway
Resource: http://www.transgene.ru/disease-pathways/

Genes (14):
- RAD51 (RAD51 recombinase)
- CDKN1A (cyclin dependent kinase inhibitor 1A)
- MTHFR (methylenetetrahydrofolate reductase)
- E2F1 (E2F transcription factor 1)
- CDKN2B (cyclin dependent kinase inhibitor 2B)
- CDC42 (cell division cycle 42)
- KRAS (KRas proto-oncogene, GTPase)
- WRN (WRN RecQ like helicase)
- CDKN2A (cyclin dependent kinase inhibitor 2A)
- PPP1CA (protein phosphatase 1 catalytic subunit alpha)
- PTEN (phosphatase and tensin homolog)
- ERCC8 (ERCC excision repair 8, CSA ubiquitin ligase complex subunit)
- NF1 (neurofibromin 1)
- LMNA (lamin A/C)

Gene list: Genes with Mutations Associated with Aging in Humans
